lipid metabolic process
Drosophila melanogaster, Gene Ontology annotations

The chemical reactions and pathways involving lipids, compounds soluble in an organic solvent but not, or sparingly, in an aqueous solvent. Includes fatty acids; neutral fats, other fatty-acid esters, and soaps; long-chain (fatty) alcohols and waxes; sphingoids and other long-chain bases; glycolipids, phospholipids and sphingolipids; and carotenes, polyprenols, sterols, terpenes and other isoprenoids.

Identifier: GO:0006629
Synonyms: lipid metabolism
Parent terms: is a primary metabolic process
Child terms with annotated genes: fatty acid metabolic process (143); neutral lipid metabolic process (36); phospholipid metabolic process (169); sphingolipid metabolic process (63); isoprenoid metabolic process (39); steroid metabolic process (51); lipid biosynthetic process (256); lipid catabolic process (147); lipid modification (83); ether lipid metabolic process (3); glycerolipid metabolic process (159); fatty acid derivative metabolic process (45); liposaccharide metabolic process (52)
Aspect: biological process
Further genes annotated only to more specific terms: 428
Evidence codes: IBA biological aspect of ancestor; IEA electronic annotation; IMP mutant phenotype; ISA sequence alignment; ISS sequence or structural similarity; TAS traceable author statement

Genes annotated directly (14):
- adp (adipose): involved in, IMP PMID:3095486; TAS PMID:6421774
- AMPKalpha (AMP-activated protein kinase alpha subunit): involved in, IMP PMID:20862213
- CG17097 (uncharacterized protein): involved in, IBA; ISS PMID:15345744
- CG18301 (uncharacterized protein): involved in, ISS; IBA
- CG31272 (uncharacterized protein): involved in, ISS PMID:15345744
- CG34447 (uncharacterized protein): involved in, IEA; ISS
- CG34448 (uncharacterized protein): involved in, IEA; ISS
- Hydr1 (alpha/beta hydrolase 1): involved in, ISA PMID:12612838
- Hydr2 (alpha/beta hydrolase2): involved in, IMP PMID:12612838
- MESR4 (Misexpression suppressor of ras 4): involved in, IMP PMID:25639854
- SNF4Agamma (SNF4/AMP-activated protein kinase gamma subunit): involved in, IMP PMID:20862213
- Tk (Tachykinin): involved in, IMP PMID:25263556
- Tmem43 (Transmembrane protein 43): acts upstream of, IMP PMID:35869176 | involved in, IBA
- Torsin (torsin): involved in, IMP PMID:27453503

Genes annotated directly: involved in, IEA (79):
Baldspot, bmm, bond, CG10357, CG10747, CG11029, CG11619, CG13282, CG14034, CG14883, CG15531, CG16904, CG17191, CG17192, CG17292, CG17821, CG17928, CG18135, CG18258, CG18609, CG18641, CG1986, CG2818, CG30008, CG31141,
CG31522, CG31523, CG33110, CG3942, CG4267, CG4582, CG5162, CG5326, CG5895, CG5966, CG6271, CG6277, CG6283, CG6295, CG6296, CG6472, CG6660, CG6675, CG6847, CG7367, CG7840, CG8534, CG8630, CG9394, CG9458,
CG9459, CG9743, CG9747, Cyt-b5-r, Desat1, Desat2, dob, Elo68alpha, Elo68beta, eloF, Elovl7, Fa2h, Fad2, Gnpat, ifc, inaE, iPLA2-VIA, mino, norpA, Plc21C, PLCXD, Pld, qm, Sap-r, Sc2,
sit, sl, sws, sxe2

Genes annotated directly: involved in, IEA; IBA (20):
Lip3, CG6753, CG18284, CG18302, CG11600, CG31871, Lip2, CG3635, CG8093, CG31872, Lip1, CG18530, CG31091, mag, CG11608, CG2772, CG31089, CG11598, CG31683, CG18858

Genes annotated directly: involved in, IBA (10):
Lip4 CG11406 CG31659 CG2059 GLaz Karl CG7329 NLaz CG32333 CG14717
